# decreased circulating interleukin-12b level

Organism: Mus musculus (genes given as human orthologs)
Source: Harmonizome dataset MPO Gene-Phenotype Associations
Set type: phenotype
Association: gene-phenotype associations from phenotyping studies of knockout mice
Measurement: association by various assays depending on phenotype

reduction in the amount in the blood of the p40 cytokine subunit that is a component of both interleukin-12 and interleukin-23 (Mammalian Phenotype Ontology, MP_0008648)

Genes (9):
IFIT2 IL22 IRF5 MYD88 NLRP3 PELI1 TICAM1 TRPM2 UNC93B1

Link: http://www.informatics.jax.org/searches/Phat.cgi?id=MP:0008648
